Gene class: Elevated expression in Platelets (cell type group)
Species: Homo sapiens
Database: Human Protein Atlas

Genes (500):
- HMG20B: (cell type enhanced, 359.3 nCPM)
- RUFY4 (RUN and FYVE domain containing 4): (cell type enhanced, 9.8 nCPM)
- FLNA: (cell type enhanced, 2360.7 nCPM)
- RAB8A: (cell type enhanced, 660.9 nCPM)
- ZNF80: (group enriched, 2.8 nCPM)
- COTL1: (cell type enhanced, 978.7 nCPM)
- SPX: (cell type enhanced, 111.1 nCPM)
- MOB3C: (cell type enriched, 7.1 nCPM)
- GSTO1: (cell type enhanced, 2523.3 nCPM)
- LAT: (cell type enhanced, 9.8 nCPM)
- UCP2: (cell type enhanced, 332.4 nCPM)
- TPM4: (cell type enhanced, 3392.8 nCPM)
- TIA1: (cell type enhanced, 35.2 nCPM)
- CCNG1: (cell type enhanced, 566.7 nCPM)
- MPP1: (cell type enhanced, 1825.7 nCPM)
- DNM3: (cell type enhanced, 764.0 nCPM)
- EXOC3L2 (exocyst complex component 3 like 2): (cell type enhanced, 32.5 nCPM)
- H1-2: (cell type enhanced, 2148.3 nCPM)
- RSPH9: (group enriched, 122.5 nCPM)
- BTBD6: (cell type enhanced, 102.7 nCPM)
- RIOK3: (cell type enhanced, 1067.8 nCPM)
- ESAM: (group enriched, 1018.0 nCPM)
- MYH9: (cell type enhanced, 1643.8 nCPM)
- SCGB1C1: (cell type enriched, 28.3 nCPM)
- CTNS (cystinosin, lysosomal cystine transporter): (cell type enhanced, 134.0 nCPM)
- PRKAR1B: (cell type enhanced, 803.5 nCPM)
- HLA-A: (cell type enhanced, 739.3 nCPM)
- IGLV3-9: (group enriched, 2.8 nCPM)
- TALDO1: (cell type enhanced, 1605.8 nCPM)
- RAB27B (RAB27B, member RAS oncogene family): (cell type enhanced, 1213.7 nCPM)
- PECAM1: (cell type enhanced, 486.1 nCPM)
- ASB8: (cell type enhanced, 201.7 nCPM)
- UNC13D: (cell type enhanced, 156.3 nCPM)
- SUCNR1: (cell type enhanced, 94.7 nCPM)
- CNST: (cell type enhanced, 1230.7 nCPM)
- SLC40A1: (group enriched, 987.0 nCPM)
- ABO: (group enriched, 35.2 nCPM)
- TXNL4B: (group enriched, 324.9 nCPM)
- KLHDC8B: (cell type enriched, 388.1 nCPM)
- DOK1 (docking protein 1): (cell type enhanced, 87.4 nCPM)
- MISP3: (cell type enhanced, 52.3 nCPM)
- RXFP2: (cell type enhanced, 2.8 nCPM)
- CAPN1: (cell type enhanced, 663.4 nCPM)
- TRIM15: (cell type enhanced, 1.4 nCPM)
- FERMT3: (group enriched, 2366.1 nCPM)
- TLN1: (group enriched, 5578.5 nCPM)
- SLC2A11: (cell type enhanced, 23.9 nCPM)
- F13A1: (group enriched, 2650.3 nCPM)
- IGF2BP3: (cell type enhanced, 278.4 nCPM)
- CCS: (cell type enhanced, 287.6 nCPM)
- MOB1B: (cell type enhanced, 650.6 nCPM)
- C12orf76: (cell type enriched, 415.3 nCPM)
- XK: (cell type enhanced, 247.0 nCPM)
- C1orf198: (cell type enhanced, 167.9 nCPM)
- GLOD5: (cell type enhanced, 107.6 nCPM)
- TGFB1I1: (cell type enhanced, 211.1 nCPM)
- TSC22D3: (cell type enhanced, 1434.1 nCPM)
- LY6G6D (lymphocyte antigen 6 family member G6D): (cell type enriched, 2.8 nCPM)
- NFE2: (cell type enhanced, 651.5 nCPM)
- ITGA2B: (cell type enriched, 3636.4 nCPM)
- BEX3: (cell type enhanced, 1458.2 nCPM)
- H2BC12: (cell type enhanced, 32.4 nCPM)
- AMIGO2: (cell type enhanced, 96.1 nCPM)
- PPBP: (group enriched, 141.1 nCPM)
- SNN (stannin): (cell type enriched, 651.8 nCPM)
- ASAH1: (cell type enhanced, 1184.3 nCPM)
- GAS2L1: (cell type enriched, 1048.5 nCPM)
- NCK2: (cell type enhanced, 915.4 nCPM)
- OR5C1: (cell type enhanced, 1.4 nCPM)
- LDLRAP1: (cell type enriched, 537.4 nCPM)
- MFSD2B: (cell type enhanced, 180.5 nCPM)
- F2R (coagulation factor II thrombin receptor): (cell type enriched, 557.2 nCPM)
- GRAP2: (cell type enriched, 1719.7 nCPM)
- RAB6B: (cell type enhanced, 138.0 nCPM)
- TDRKH: (cell type enhanced, 46.7 nCPM)
- CGRRF1: (cell type enhanced, 221.6 nCPM)
- PTGS1: (cell type enhanced, 1502.3 nCPM)
- MADD: (cell type enhanced, 218.8 nCPM)
- MARCHF2: (group enriched, 1774.5 nCPM)
- ARSH: (cell type enhanced, 2.8 nCPM)
- NAP1L1: (cell type enriched, 4031.3 nCPM)
- MTURN: (cell type enriched, 1052.5 nCPM)
- GGTA1: (cell type enhanced, 425.1 nCPM)
- TMEM91: (group enriched, 549.2 nCPM)
- FKBP1B: (group enriched, 129.2 nCPM)
- EHD3: (cell type enhanced, 273.4 nCPM)
- SH3BGRL2: (group enriched, 950.0 nCPM)
- TMEM185A: (cell type enhanced, 74.6 nCPM)
- TRIM58: (group enriched, 1454.7 nCPM)
- ZNF547: (cell type enriched, 2.8 nCPM)
- RTN2: (cell type enhanced, 139.3 nCPM)
- RBPMS2 (RNA binding protein, mRNA processing factor 2): (cell type enhanced, 125.6 nCPM)
- PF4: (group enriched, 1436.7 nCPM)
- BRD3: (cell type enhanced, 238.7 nCPM)
- SMOX (spermine oxidase): (cell type enriched, 917.1 nCPM)
- IKBKG (inhibitor of nuclear factor kappa B kinase regulatory subunit gamma): (cell type enhanced, 15.5 nCPM)
- HPSE: (cell type enhanced, 242.0 nCPM)
- FAH: (cell type enhanced, 425.8 nCPM)
- LRP12: (cell type enhanced, 176.6 nCPM)
- ZNF792: (cell type enhanced, 26.9 nCPM)
- EFHC2: (cell type enhanced, 115.7 nCPM)
- VKORC1: (cell type enhanced, 4.2 nCPM)
- WNT11: (cell type enhanced, 25.4 nCPM)
- ABHD17A: (cell type enhanced, 175.6 nCPM)
- SLC38A12: (cell type enhanced, 64.9 nCPM)
- MKRN1: (cell type enhanced, 409.0 nCPM)
- FAXDC2: (cell type enhanced, 708.0 nCPM)
- YWHAH: (group enriched, 2830.9 nCPM)
- ARF1: (cell type enhanced, 1412.8 nCPM)
- MYL9: (cell type enhanced, 2067.6 nCPM)
- GNG8: (group enriched, 191.5 nCPM)
- ORAI2: (cell type enhanced, 339.8 nCPM)
- SPHK1: (cell type enhanced, 132.4 nCPM)
- R3HDM4: (cell type enhanced, 566.7 nCPM)
- CELA1: (cell type enhanced, 4.2 nCPM)
- UBL4A: (group enriched, 435.5 nCPM)
- XPNPEP1: (cell type enhanced, 447.5 nCPM)
- ARHGAP45 (Rho GTPase activating protein 45): (cell type enhanced, 336.9 nCPM)
- CARD19: (cell type enhanced, 1064.4 nCPM)
- ANO6: (cell type enhanced, 1145.3 nCPM)
- STON2: (cell type enhanced, 1148.6 nCPM)
- CPNE5: (cell type enhanced, 114.0 nCPM)
- TMSB4X (thymosin beta 4 X-linked): (cell type enhanced, 38486.1 nCPM)
- LGALS12: (group enriched, 243.0 nCPM)
- H2AC6: (cell type enriched, 6283.4 nCPM)
- H4C12: (cell type enhanced, 2.8 nCPM)
- CRYM: (cell type enhanced, 66.2 nCPM)
- BIN2: (cell type enhanced, 1232.5 nCPM)
- ENSG00000255730: (cell type enhanced, 33.7 nCPM)
- FNTB: (cell type enhanced, 132.4 nCPM)
- CASP3: (cell type enhanced, 224.6 nCPM)
- OR2B6: (cell type enriched, 76.2 nCPM)
- INAFM2: (cell type enriched, 385.2 nCPM)
- TBC1D20: (cell type enhanced, 317.9 nCPM)
- FAM110A: (cell type enhanced, 260.0 nCPM)
- SUPT4H1: (cell type enhanced, 22.5 nCPM)
- DOK2: (cell type enhanced, 559.2 nCPM)
- FYB1: (cell type enhanced, 899.6 nCPM)
- AP5S1: (cell type enhanced, 53.6 nCPM)
- BPIFB4: (cell type enhanced, 4.2 nCPM)
- EPOR: (cell type enhanced, 98.8 nCPM)
- ACRBP: (group enriched, 3356.0 nCPM)
- SNCA: (group enriched, 1210.8 nCPM)
- CCL5: (group enriched, 118.1 nCPM)
- MAX: (cell type enhanced, 1720.1 nCPM)
- DAB2: (cell type enhanced, 847.3 nCPM)
- ADRA2A: (cell type enhanced, 118.5 nCPM)
- E2F1: (cell type enhanced, 142.4 nCPM)
- KCNJ4 (potassium inwardly rectifying channel subfamily J member 4): (group enriched, 14.2 nCPM)
- ZYX (zyxin): (cell type enhanced, 23.9 nCPM)
- H2BC11: (cell type enriched, 1971.2 nCPM)
- HTATIP2: (cell type enhanced, 295.8 nCPM)
- CTSA: (cell type enriched, 2264.3 nCPM)
- H2BC8: (cell type enhanced, 147.0 nCPM)
- CD200R1: (cell type enhanced, 42.5 nCPM)
- H2BC21: (cell type enhanced, 531.6 nCPM)
- C11orf21: (cell type enhanced, 91.6 nCPM)
- TIMP1: (cell type enhanced, 3245.3 nCPM)
- USF2: (cell type enhanced, 401.1 nCPM)
- STOM: (cell type enhanced, 1321.0 nCPM)
- TBXA2R: (cell type enhanced, 361.1 nCPM)
- H4C14: (cell type enriched, 35.2 nCPM)
- WFDC1: (cell type enhanced, 213.6 nCPM)
- SLX4: (cell type enhanced, 74.8 nCPM)
- IGHV1-3: (group enriched, 2.8 nCPM)
- LRRC70: (cell type enhanced, 1.4 nCPM)
- PCYT1B: (cell type enhanced, 146.8 nCPM)
- VEGFC: (cell type enhanced, 100.2 nCPM)
- OR8B12: (cell type enriched, 5.6 nCPM)
- ENSG00000241489: (cell type enhanced, 1.4 nCPM)
- VDAC3: (cell type enhanced, 581.4 nCPM)
- GP6: (group enriched, 15.5 nCPM)
- LY6G6F-LY6G6D: (cell type enhanced, 1.4 nCPM)
- CORO1C: (cell type enhanced, 541.3 nCPM)
- NCBP2L: (cell type enhanced, 17.0 nCPM)
- OR4D1: (cell type enhanced, 2.8 nCPM)
- H2BC4: (cell type enhanced, 492.4 nCPM)
- GLA: (cell type enhanced, 427.4 nCPM)
- PKHD1L1: (group enriched, 503.5 nCPM)
- TRAPPC1: (cell type enhanced, 490.8 nCPM)
- UBA7: (group enriched, 338.3 nCPM)
- ILK: (cell type enhanced, 1249.4 nCPM)
- NDST1: (cell type enhanced, 160.9 nCPM)
- SRSF8: (cell type enhanced, 242.2 nCPM)
- CALM3: (cell type enhanced, 2983.7 nCPM)
- TRIM10: (cell type enhanced, 1.4 nCPM)
- ITGB1: (cell type enhanced, 1111.7 nCPM)
- TSPAN18: (cell type enhanced, 167.9 nCPM)
- EMC3: (cell type enhanced, 715.5 nCPM)
- PRKAR2B: (cell type enhanced, 1661.4 nCPM)
- PHETA2: (cell type enhanced, 7.0 nCPM)
- CCND3: (cell type enhanced, 1550.3 nCPM)
- MMD: (cell type enriched, 2538.3 nCPM)
- MFSD1: (cell type enhanced, 581.7 nCPM)
- ITM2B: (cell type enhanced, 5581.7 nCPM)
- RUFY1: (cell type enriched, 1848.9 nCPM)
- DIPK1B: (cell type enhanced, 126.9 nCPM)
- LAMTOR1: (cell type enhanced, 2059.1 nCPM)
- SLC6A4: (cell type enhanced, 63.3 nCPM)
- MAD2L1BP: (cell type enhanced, 98.9 nCPM)
- ATOSB: (cell type enhanced, 196.5 nCPM)
- GMIP: (cell type enhanced, 69.1 nCPM)
- RAP2B: (cell type enhanced, 810.8 nCPM)
- KLHL6 (kelch like family member 6): (cell type enhanced, 168.1 nCPM)
- MOB2: (cell type enhanced, 356.8 nCPM)
- SSX2IP: (cell type enhanced, 540.4 nCPM)
- ENSG00000288796: (group enriched, 2444.8 nCPM)
- CATSPER1 (cation channel sperm associated 1): (cell type enhanced, 36.6 nCPM)
- EMP3: (cell type enhanced, 891.0 nCPM)
- TSPAN33: (cell type enriched, 987.6 nCPM)
- RYBP: (cell type enhanced, 157.6 nCPM)
- PLA2G12A: (cell type enriched, 499.9 nCPM)
- THEM5: (group enriched, 67.7 nCPM)
- EVA1B: (cell type enhanced, 214.0 nCPM)
- ANKRD9: (cell type enhanced, 240.6 nCPM)
- DIAPH1: (cell type enhanced, 825.1 nCPM)
- CLEC1B: (group enriched, 1199.7 nCPM)
- IGHV4-34: (group enriched, 2.8 nCPM)
- LIMS1: (cell type enhanced, 4077.6 nCPM)
- SNAP23: (cell type enhanced, 1140.4 nCPM)
- ATP2A3: (cell type enhanced, 556.0 nCPM)
- FURIN: (cell type enhanced, 217.2 nCPM)
- CRBN: (cell type enhanced, 337.4 nCPM)
- IRX3 (iroquois homeobox 3): (cell type enhanced, 234.2 nCPM)
- MSN (moesin): (cell type enhanced, 881.1 nCPM)
- HLA-C: (cell type enhanced, 288.5 nCPM)
- IL9: (cell type enriched, 1.4 nCPM)
- ING4: (cell type enhanced, 126.8 nCPM)
- MPIG6B (megakaryocyte and platelet inhibitory receptor G6b): (group enriched, 59.1 nCPM)
- ARPC1B (actin related protein 2/3 complex subunit 1B): (cell type enhanced, 2879.8 nCPM)
- SPDYC: (cell type enhanced, 55.0 nCPM)
- MPL: (group enriched, 111.2 nCPM)
- ADGRE1: (cell type enhanced, 18.3 nCPM)
- CERS2: (cell type enhanced, 400.4 nCPM)
- NUTF2: (cell type enhanced, 374.7 nCPM)
- SLFN14: (cell type enriched, 156.9 nCPM)
- DERA: (cell type enhanced, 463.3 nCPM)
- MAP3K7CL (MAP3K7 C-terminal like): (cell type enriched, 739.8 nCPM)
- LY6G5C: (cell type enhanced, 8.5 nCPM)
- ZBTB34: (cell type enhanced, 52.2 nCPM)
- DAPP1: (cell type enhanced, 816.2 nCPM)
- SMIM5: (group enriched, 416.9 nCPM)
- MACIR: (cell type enhanced, 121.6 nCPM)
- MYL12A: (cell type enhanced, 4562.3 nCPM)
- NOMO1: (cell type enhanced, 29.5 nCPM)
- H4C8: (cell type enhanced, 190.2 nCPM)
- MFNG: (cell type enhanced, 138.0 nCPM)
- RNF208 (ring finger protein 208): (cell type enhanced, 67.7 nCPM)
- RD3L: (cell type enhanced, 19.8 nCPM)
- ZNF257: (cell type enhanced, 119.9 nCPM)
- PDE5A: (cell type enhanced, 551.1 nCPM)
- VCL: (cell type enriched, 3001.4 nCPM)
- GNAZ: (group enriched, 338.4 nCPM)
- AMFR: (cell type enhanced, 361.0 nCPM)
- TAGLN2: (cell type enhanced, 5153.5 nCPM)
- CENPT: (cell type enhanced, 142.6 nCPM)
- SMIM1 (small integral membrane protein 1 (Vel blood group)): (group enriched, 201.8 nCPM)
- NPPA: (cell type enhanced, 12.7 nCPM)
- NAT8B: (cell type enhanced, 396.6 nCPM)
- SPARC: (cell type enhanced, 2263.9 nCPM)
- DBN1: (cell type enhanced, 99.9 nCPM)
- CDKN2D: (cell type enhanced, 1542.5 nCPM)
- PTPN12: (cell type enhanced, 922.6 nCPM)
- RAB1B: (cell type enhanced, 410.8 nCPM)
- PITPNM2: (cell type enhanced, 259.5 nCPM)
- CLCN3: (cell type enhanced, 714.4 nCPM)
- SVIP: (cell type enhanced, 911.3 nCPM)
- RIPOR2: (group enriched, 2770.6 nCPM)
- INKA1: (cell type enhanced, 258.8 nCPM)
- KIFAP3: (cell type enhanced, 395.1 nCPM)
- FASTKD5: (group enriched, 5.6 nCPM)
- ZNF778: (cell type enriched, 320.5 nCPM)
- SLC10A3 (solute carrier family 10 member 3): (cell type enhanced, 146.5 nCPM)
- ODC1: (cell type enhanced, 972.8 nCPM)
- SPOCD1: (group enriched, 184.9 nCPM)
- MOB1A: (cell type enhanced, 782.3 nCPM)
- GTPBP2 (GTP binding protein 2): (cell type enhanced, 276.7 nCPM)
- GFI1B: (group enriched, 456.8 nCPM)
- UXS1: (cell type enhanced, 330.9 nCPM)
- KIF2A: (group enriched, 1557.0 nCPM)
- TM2D2: (cell type enhanced, 182.1 nCPM)
- MYCT1: (group enriched, 108.9 nCPM)
- EGLN2: (cell type enhanced, 2.8 nCPM)
- OAZ1: (cell type enhanced, 6103.5 nCPM)
- PIP4K2A (phosphatidylinositol-5-phosphate 4-kinase type 2 alpha): (cell type enhanced, 968.6 nCPM)
- MINDY1: (cell type enhanced, 476.3 nCPM)
- RSU1: (cell type enhanced, 736.8 nCPM)
- BICD2: (cell type enhanced, 177.8 nCPM)
- PDGFA: (cell type enhanced, 609.9 nCPM)
- P2RY12: (group enriched, 537.9 nCPM)
- ARHGAP18: (cell type enhanced, 1275.8 nCPM)
- ELOVL7: (cell type enhanced, 466.5 nCPM)
- CHMP6: (cell type enhanced, 236.8 nCPM)
- TPM3: (cell type enhanced, 1752.3 nCPM)
- PIP4P2: (cell type enhanced, 361.3 nCPM)
- CALHM5: (cell type enhanced, 29.6 nCPM)
- DCLRE1A: (group enriched, 66.3 nCPM)
- PLEKHO1 (pleckstrin homology domain containing O1): (cell type enhanced, 1194.6 nCPM)
- MLH3: (cell type enhanced, 344.7 nCPM)
- ERV3-1: (cell type enriched, 109.9 nCPM)
- FKBPL: (cell type enhanced, 2.8 nCPM)
- PTP4A2: (cell type enhanced, 485.6 nCPM)
- CTSW: (cell type enhanced, 293.7 nCPM)
- GPX1 (glutathione peroxidase 1): (cell type enhanced, 273.3 nCPM)
- MTPN: (cell type enhanced, 1974.9 nCPM)
- MAP1A (microtubule associated protein 1A): (cell type enhanced, 329.6 nCPM)
- ARL6IP5: (cell type enhanced, 1164.6 nCPM)
- JSRP1: (cell type enhanced, 94.6 nCPM)
- GPSM3: (cell type enhanced, 14.0 nCPM)
- TMCC2: (cell type enhanced, 89.1 nCPM)
- CD226: (cell type enriched, 1418.7 nCPM)
- KCNA3: (cell type enhanced, 486.4 nCPM)
- RNF11: (cell type enhanced, 742.7 nCPM)
- MSANTD3: (cell type enhanced, 35.2 nCPM)
- H3C10: (cell type enriched, 1032.0 nCPM)
- H2BC17: (cell type enhanced, 11.3 nCPM)
- MAN2A2: (cell type enhanced, 128.2 nCPM)
- ACTN1: (cell type enhanced, 1147.7 nCPM)
- CLDN5: (group enriched, 626.7 nCPM)
- GCSAML: (cell type enhanced, 82.9 nCPM)
- PTCRA: (cell type enriched, 3217.0 nCPM)
- TUBA4A (tubulin alpha 4a): (cell type enhanced, 3539.4 nCPM)
- ACTR3B: (cell type enhanced, 195.2 nCPM)
- TACC3: (cell type enhanced, 255.4 nCPM)
- PDCD10: (cell type enhanced, 661.9 nCPM)
- EGFL7: (cell type enhanced, 382.4 nCPM)
- DMTN: (group enriched, 624.5 nCPM)
- OST4 (oligosaccharyltransferase complex subunit 4, non-catalytic): (cell type enhanced, 5797.9 nCPM)
- PCTP (phosphatidylcholine transfer protein): (cell type enhanced, 104.1 nCPM)
- HBQ1: (cell type enhanced, 105.5 nCPM)
- CD40LG: (cell type enhanced, 35.3 nCPM)
- H2BC15: (cell type enhanced, 105.8 nCPM)
- SUSD3: (cell type enhanced, 122.5 nCPM)
- INF2: (cell type enhanced, 435.7 nCPM)
- GMPR: (cell type enhanced, 763.1 nCPM)
- TRAPPC3L: (cell type enriched, 146.5 nCPM)
- GATA1: (group enriched, 209.1 nCPM)
- LY6G6F: (cell type enriched, 518.8 nCPM)
- TRGV5 (T cell receptor gamma variable 5): (cell type enhanced, 1.4 nCPM)
- HACD4: (cell type enhanced, 500.0 nCPM)
- IFI27L1: (cell type enhanced, 169.0 nCPM)
- TMEM50A: (cell type enhanced, 1152.6 nCPM)
- PEX39: (cell type enhanced, 84.7 nCPM)
- KCTD20: (cell type enhanced, 539.9 nCPM)
- TPST2: (cell type enhanced, 1201.6 nCPM)
- PSTPIP2: (cell type enhanced, 411.0 nCPM)
- WRNIP1: (cell type enhanced, 190.3 nCPM)
- NT5C3A: (cell type enriched, 1661.6 nCPM)
- P2RX1: (cell type enhanced, 508.7 nCPM)
- ICAM2: (cell type enhanced, 608.1 nCPM)
- TREML1: (cell type enriched, 2534.0 nCPM)
- H2AC8: (cell type enhanced, 278.1 nCPM)
- NCOA4: (cell type enhanced, 1775.9 nCPM)
- PYCR2: (cell type enhanced, 25.3 nCPM)
- ACCSL: (group enriched, 5.7 nCPM)
- RIT1: (cell type enhanced, 304.8 nCPM)
- H3C12: (cell type enhanced, 67.9 nCPM)
- GP9: (cell type enriched, 3990.4 nCPM)
- RHD: (cell type enhanced, 73.4 nCPM)
- PARVB: (cell type enhanced, 751.8 nCPM)
- TMEM158: (cell type enhanced, 227.9 nCPM)
- CMTM5: (group enriched, 2685.0 nCPM)
- AVPR1A: (cell type enhanced, 53.8 nCPM)
- F2RL3: (group enriched, 108.8 nCPM)
- HEXIM2: (cell type enhanced, 124.2 nCPM)
- ARF3: (cell type enhanced, 36.7 nCPM)
- SMIM3: (cell type enriched, 914.7 nCPM)
- STRN4: (cell type enhanced, 176.0 nCPM)
- WBP2 (WW domain binding protein 2): (cell type enhanced, 904.3 nCPM)
- CIROP (ciliated left-right organizer metallopeptidase): (group enriched, 2.8 nCPM)
- STXBP2: (cell type enhanced, 480.7 nCPM)
- ABHD4: (cell type enhanced, 125.7 nCPM)
- STARD8: (cell type enhanced, 25.5 nCPM)
- ADIPOR1: (cell type enhanced, 617.5 nCPM)
- SLC44A2: (cell type enhanced, 377.5 nCPM)
- SELP: (cell type enriched, 579.5 nCPM)
- IFI27L2: (cell type enhanced, 395.4 nCPM)
- BORCS6: (cell type enhanced, 109.9 nCPM)
- H2AC11: (cell type enhanced, 71.9 nCPM)
- RGS10: (cell type enhanced, 4189.4 nCPM)
- BMP6: (cell type enhanced, 343.8 nCPM)
- SAMD14: (cell type enhanced, 73.1 nCPM)
- MAP4K2: (cell type enhanced, 85.9 nCPM)
- CAVIN2: (group enriched, 5719.2 nCPM)
- MGAT4B: (cell type enhanced, 60.4 nCPM)
- PNMA1: (cell type enhanced, 344.2 nCPM)
- BRD3OS: (cell type enhanced, 83.3 nCPM)
- CLEC2L: (group enriched, 64.6 nCPM)
- NCKIPSD: (cell type enhanced, 70.5 nCPM)
- GP5: (group enriched, 25.3 nCPM)
- MIF4GD: (cell type enhanced, 129.6 nCPM)
- PRUNE1: (cell type enhanced, 177.6 nCPM)
- CCDC85B: (cell type enhanced, 542.2 nCPM)
- ZNF367: (cell type enhanced, 83.2 nCPM)
- ZGLP1: (cell type enhanced, 26.8 nCPM)
- ARPC5: (cell type enhanced, 1465.3 nCPM)
- CLIC1: (cell type enhanced, 313.8 nCPM)
- LANCL3: (cell type enhanced, 217.5 nCPM)
- ITGB3: (cell type enriched, 76.0 nCPM)
- RAB32: (cell type enhanced, 1558.4 nCPM)
- PF4V1 (platelet factor 4 variant 1): (group enriched, 2136.8 nCPM)
- AKIRIN2: (cell type enhanced, 701.0 nCPM)
- SCN1B: (cell type enhanced, 260.3 nCPM)
- DCSTAMP (dendrocyte expressed seven transmembrane protein): (cell type enhanced, 4.2 nCPM)
- LYL1 (LYL1 basic helix-loop-helix family member): (group enriched, 697.1 nCPM)
- ETFA: (cell type enhanced, 913.4 nCPM)
- HCST: (cell type enhanced, 348.5 nCPM)
- MEPCE: (cell type enhanced, 17.0 nCPM)
- KLHL35: (cell type enhanced, 26.8 nCPM)
- AQP10 (aquaporin 10): (cell type enriched, 565.8 nCPM)
- GUCY1B1: (cell type enhanced, 535.8 nCPM)
- TSPAN32 (tetraspanin 32): (cell type enhanced, 115.6 nCPM)
- PDLIM1 (PDZ and LIM domain 1): (cell type enhanced, 1473.2 nCPM)
- ENKUR: (group enriched, 172.2 nCPM)
- SEC14L1: (cell type enhanced, 851.3 nCPM)
- ABTB1: (group enriched, 176.1 nCPM)
- HHEX: (cell type enhanced, 155.5 nCPM)
- GIPC3: (cell type enhanced, 19.7 nCPM)
- SH3BGRL3: (cell type enhanced, 11941.1 nCPM)
- H3-3A: (cell type enhanced, 816.9 nCPM)
- TUBB1: (cell type enriched, 7732.1 nCPM)
- YIF1B: (cell type enhanced, 253.1 nCPM)
- ENDOD1: (cell type enriched, 695.2 nCPM)
- PLAAT1: (cell type enhanced, 147.6 nCPM)
- CTTN: (cell type enhanced, 345.7 nCPM)
- GNG11: (cell type enriched, 6640.8 nCPM)
- CCR4: (group enriched, 32.5 nCPM)
- RGS18: (group enriched, 6662.3 nCPM)
- GP1BA: (group enriched, 320.9 nCPM)
- TMEM140: (cell type enriched, 1010.3 nCPM)
- PRKAB2: (cell type enhanced, 101.7 nCPM)
- PPP3R1 (protein phosphatase 3 regulatory subunit B, alpha): (cell type enhanced, 18.2 nCPM)
- PROS1: (cell type enhanced, 328.6 nCPM)
- CAP1: (cell type enhanced, 1016.9 nCPM)
- TSC22D1: (cell type enhanced, 3505.7 nCPM)
- RAB37: (cell type enhanced, 435.0 nCPM)
- NT5M: (group enriched, 723.4 nCPM)
- HLA-E: (cell type enhanced, 271.6 nCPM)
- SCGB1C2 (secretoglobin family 1C member 2): (cell type enriched, 56.4 nCPM)
- ACTB: (cell type enhanced, 18691.1 nCPM)
- ARHGDIB: (cell type enhanced, 1664.1 nCPM)
- BEND2: (group enriched, 313.7 nCPM)
- LEPROT: (cell type enhanced, 22.6 nCPM)
- FCER1G (Fc epsilon receptor Ig): (cell type enhanced, 917.9 nCPM)
- BTK: (cell type enhanced, 272.5 nCPM)
- ANKRD55: (cell type enhanced, 80.7 nCPM)
- ITGB5: (cell type enhanced, 419.7 nCPM)
- RHOF: (cell type enhanced, 341.4 nCPM)
- ALOX12: (group enriched, 364.1 nCPM)
- TMBIM1: (cell type enhanced, 633.8 nCPM)
- ARPC4: (cell type enhanced, 28.1 nCPM)
- PTGDR: (cell type enhanced, 84.8 nCPM)
- CD84: (cell type enhanced, 178.7 nCPM)
- PTGIR: (cell type enriched, 312.0 nCPM)
- SLC35E1: (cell type enhanced, 9.8 nCPM)
- WDR1: (cell type enhanced, 1221.3 nCPM)
- STX1A: (cell type enhanced, 93.3 nCPM)
- PTPN18: (group enriched, 1048.0 nCPM)
- PEAR1: (cell type enriched, 316.1 nCPM)
- SIAE: (cell type enhanced, 108.5 nCPM)
- INKA2: (cell type enhanced, 319.8 nCPM)
- TMEM40: (cell type enhanced, 2578.0 nCPM)
- P2RY1: (cell type enhanced, 202.4 nCPM)
- LPAR5: (cell type enhanced, 55.1 nCPM)
- SCYGR4 (small cysteine and glycine repeat containing 4): (cell type enriched, 7.0 nCPM)
- RIPOR3: (cell type enhanced, 223.6 nCPM)
- PDGFB: (cell type enhanced, 59.3 nCPM)
- TNFSF4: (cell type enriched, 441.8 nCPM)
- LGALSL (galectin like): (cell type enhanced, 923.1 nCPM)
- CYB5R1: (cell type enhanced, 304.7 nCPM)
- PGRMC1: (cell type enhanced, 1900.3 nCPM)
- CD99: (cell type enhanced, 1729.8 nCPM)
- H2AC18: (cell type enhanced, 1.4 nCPM)
- NRGN: (cell type enriched, 12504.2 nCPM)
- TGFB1: (cell type enhanced, 2842.4 nCPM)
- SLA2 (Src like adaptor 2): (cell type enhanced, 447.0 nCPM)
- RBBP6 (RB binding protein 6, ubiquitin ligase): (cell type enhanced, 1001.6 nCPM)
- EIF2AK1: (cell type enhanced, 1348.7 nCPM)
- ENSG00000284931: (group enriched, 46.3 nCPM)
- H2BC9: (cell type enhanced, 79.0 nCPM)
- TAL1: (cell type enhanced, 523.7 nCPM)
- SRC: (cell type enhanced, 119.8 nCPM)
- WIPF1: (cell type enhanced, 898.7 nCPM)
- MFN2: (cell type enhanced, 260.5 nCPM)
- CHRNA2: (group enriched, 38.0 nCPM)
- TRAPPC2 (trafficking protein particle complex subunit 2): (cell type enhanced, 132.6 nCPM)
- ABCC3: (cell type enhanced, 720.9 nCPM)
- CXCL5: (cell type enhanced, 150.4 nCPM)
- AKAP19: (cell type enhanced, 1847.3 nCPM)
- MTFR1L: (group enriched, 290.2 nCPM)
- ZCCHC17: (cell type enhanced, 357.7 nCPM)
- KIAA0513: (cell type enhanced, 400.9 nCPM)
- RAP1B: (cell type enhanced, 1970.3 nCPM)
- SLC35D3: (group enriched, 18.4 nCPM)
- TLK1: (cell type enhanced, 1024.7 nCPM)
- MIGA2: (cell type enhanced, 125.4 nCPM)
- NEXN: (cell type enhanced, 1327.1 nCPM)
- SEPTIN1: (cell type enhanced, 112.3 nCPM)
- RBM38: (cell type enhanced, 330.8 nCPM)
- RASGRP2: (group enriched, 1342.3 nCPM)
